GO term: octopamine loading into synaptic vesicle
Species: Drosophila melanogaster
Database: Gene Ontology annotations
Description: The active transport of octopamine neurotransmitters into a synaptic vesicle.
Identifier: GO:0160312
Parent terms: is a aminergic neurotransmitter loading into synaptic vesicle; is a octopamine transport
Aspect: biological process
Evidence codes: IDA direct assay

Genes annotated directly (1):
- Vmat (Vesicular monoamine transporter): involved in, IDA PMID:15849736
